Organism: Homo sapiens
Source: Alliance of Genome Resources disease annotations
Evidence codes: IAGP association of genotype and phenotype

Associated genes (1):
- IL12B (interleukin 12B): implicated, IAGP

Disease: immunodeficiency 29
A primary immunodeficiency disease characterized by undetectable IL12B secretion by leukocytes and increased susceptibility to intracellular bacterial infections that has material basis in homozygous or compound heterozygous mutation in the IL12B gene on chromosome 5q33.3.
Identifier: DOID:0111950
Synonyms: IL12B deficiency; IMD29; immunodeficiency 29, mycobacteriosis; Mendelian susceptibility to mycobacterial diseases due to complete IL12B deficiency; Mendelian susceptibility to mycobacterial diseases due to complete interleukin 12B deficiency; MSMD due to complete IL12B deficiency
Parent terms: is a autosomal recessive disease; is a primary immunodeficiency disease
